Organism: Homo sapiens
Source: miEAA, miRWalk GO mature

microRNAs (20):
hsa-let-7a-5p, hsa-let-7b-5p, hsa-miR-1-3p, hsa-miR-124-3p, hsa-miR-142-3p, hsa-miR-155-5p, hsa-miR-192-5p, hsa-miR-196a-5p, hsa-miR-19a-3p, hsa-miR-203a-3p, hsa-miR-204-5p, hsa-miR-215-5p, hsa-miR-24-3p, hsa-miR-26a-5p, hsa-miR-30c-5p, hsa-miR-30e-3p, hsa-miR-32-5p, hsa-miR-335-5p, hsa-miR-365a-3p, hsa-miR-98-5p

microRNA set: GO0010888 negative regulation of lipid storage
